Organism: Homo sapiens
Source: ChEA3 tissue library, brain
Content: genes co-expressed with the factor in samples of this tissue

Co-expressed genes (300):
RP11-405F3.2, RP11-793K1.1, SPINK2, RP11-77O7.1, SFTPD, ZXDA, RPS18P6, ATG9B, SRSF9P1, RPL22P18, CCNYL3, LAIR2, OR5AK4P, RP11-452D12.1, H1-9P, RP11-724O16.1, ZNF837, TNFSF13, RPS24P13, MYL5, ATXN7L1, RPL7AP38, BMP8A, AC007560.1, RP11-214N16.2,
CHST13, LRCOL1, SETP3, PNPLA3, HPS6, ZGLP1, RPL6P7, CTD-2545M3.6, RPL7AP15, RAC1P5, HMGA1P3, TXNRD3, SUMO1P3, DCTD, RPS10P5, RP3-468K18.7, CHCHD2P9, RP11-308D16.2, PPP1R14BP2, CTB-187L3.1, RP11-84O12.2, RP13-15M17.1, TEPSIN, ST13P11, RBM11P1,
SERPINB11, MCUB, CSK, OR2AE1, RP11-173A6.2, FGD5P1, CD8B2, CDK2, TOMM40L, RASAL3, ACY1, CLYBL, RP1-4G17.5, SLC37A1, PTF1A, EEF1B2P2, RP11-687F6.4, NKX1-1, GRAMD1A, SNRPGP5, ASNSP4, LRRC8E, LGMN, PLPPR3, TIMM8A,
SKA2P1, RP3-521E19.3, RP3-445O10.1, GTF2H2B, CDK7, ZNF808, MSH5-SAPCD1, NAA80, IRX5, RP11-15K19.2, TSLIG2, CH507-42P11.1, SCRIB, RP11-109P14.8, POFUT2, CCDC71L, BOLA3P3, GPC2, RP11-244F12.1, FAM209A, IGKV1OR10-1, LPCAT1, AC068657.2, SMARCAL1, CTD-2086L14.1,
ZEB2P1, RPL21P5, RPS7P3, RP11-299L17.1, RPL18P11, SRSF9, NHP2P1, RP5-828K20.1, ZNF408, RPSAP18, AC010733.5, HNRNPA1P44, PDSS1P1, GRHPR, CLDND2, VEGFC, RP11-181C21.4, ROBO3, AGPAT1, ZBTB46, ZNF324B, RPS27P15, DPYSL5, RPL23AP74, MED28,
SEPTIN10P1, FBH1, RPL13AP25, GDPD3, PET100, MARCKSL1, RP11-24H1.1, ZMYM3, ADAM30, COX17P1, SNX12, POP7, RP5-988G15.1, RPS4XP6, RPL23AP42, DEMA1, DPYSL4, PTCH1, RP11-345J4.6, RBM15B, PLD2, ZNHIT2, CDHR2, ILF3, KMT2B,
GYG2, HMGB1P13, VANGL2, DNAJC2, SNRPGP2, H1-4, HGH1, TUBB3, NPM1P8, SBK1, USP19, MFF, TSPAN11, PPP1R18, ALX3, NDUFAB1, TUBB2B, NDUFS5, YBX1, ADRM1, NNAT, ZFYVE19, RP11-849F2.10, EIF4A2P1, EEF2,
HOXB2, AGPAT2, NT5C1B-RDH14, RPS26P47, MRPL36, NPM1P2, ZNF511, ABC13-48559800H2.1, ABL1, ZBTB12, GKN1, SUPT20HL1, SVBP, GBX2, SART1, CTNNAL1, INS-IGF2, RP11-522B15.1, ZNF428, ZNF324, MPPE1, CENPU, RPSAP52, IGF2BP2, COA6,
CHCHD3, CACNG4, YBX3, HMGB2P1, DUS1L, QTRT1, FLACC1, SKOR2, NMS, RP11-651P23.2, CTD-2194F4.2, RPL3P1, PAFAH1B3, RPL5P1, NOS3, PLEKHG2, UPF1, GMPPB, HMGB1P35, SETP14, RPL13P, LHX1, NF1P8, TEDC2, ANKRD13C-DT,
NES, ABCA11P, PRSS35, NACAP5, CCDC137, UQCC4, PRIMA1, MAB21L2, MED25, RCC2, RPL23AP95, ZBTB45, RPL19, SNRPA, PPRC1, NPM1P38, RP3-417G15.1, PRMT6, H1-10, RP11-270M14.1, RP11-366I13.3, SHCBP1L, ADAMTS7, PGAP6, RPL23AP25,
TLNRD1, ST6GALNAC4, HMGA1P6, ALYREF, RPL31P49, AC016712.2, VPS37B, FSCN1, NIPSNAP1, DMBX1, RP11-266K4.1, PRPS1, DNLZ, ANO10, RAD51L3-RFFL, TP53I3, NPM1P24, RPSAP24, DLGAP4, PRPF31, WNT9B, FAUP1, ARHGAP33, MSI1, TFF1,
PLEKHG4, TDRKH, SCRT2, EFNA2, KCTD11, CCDC74A, RPL7AP31, RPL10P5, C22orf23, PSMB2, CFAP53, PIP5KL1, NTMT1, DPYSL3, RPL3P8, RP11-259G18.2, TSHZ1, MAGED4, RP11-400K9.1, MRPL9, AXIN1, RPL37P23, GLYCTK, RP11-603J24.7, NCAPH2

Transcription factor: GBX1 (gastrulation brain homeobox 1)
